Niemann-Pick disease type A
Danio rerio, Alliance of Genome Resources disease annotations

A Niemann-Pick disease characterized by onset in infancy and involvement of neurological tissues that has material basis in an autosomal recessive mutation of the SMPD1 gene on chromosome 11p15.4.

Identifier: DOID:0070111
Synonyms: acid sphingomyelinase deficiency, neurovisceral type; classical Niemann Pick disease; neuronal cholesterol lipidoses; neuronal cholesterol lipidosis; Niemann Pick's disease type A; Niemann Pick disease, acute neuronopathic form
Parent terms: is a Niemann-Pick disease
Evidence codes: IEA electronic annotation

Associated genes (1):
- smpd1 (sphingomyelin phosphodiesterase 1): implicated via orthology, IEA based on SMPD1 (Hsa)
